microRNA set: BCL2L2
Species: Homo sapiens
Database: miEAA, NPInter precursor

microRNAs (1):
- hsa-mir-1296
